Organism: Mus musculus
Source: Mouse Genome Informatics, Mammalian Phenotype annotations of single-gene genotypes

Genes whose perturbation gives this phenotype (8):
- Ctsa (cathepsin A): Ctsa<tm1Adz>/Ctsa<tm1Adz> PMID:7590240
- Hapln1 (hyaluronan and proteoglycan link protein 1): Hapln1<tm1Nid>/Hapln1<tm1Nid> PMID:9988279
- Hspg2 (perlecan (heparan sulfate proteoglycan 2)): Hspg2<tm1Rdgr>/Hspg2<tm1Rdgr> PMID:17213231
- Rdns: Rdns/Rdns<+> PMID:26234751
- Sfn (stratifin): Sfn<Er>/Sfn<Er> PMID:6643653
- Ski (ski proto-oncogene): Ski<tm1Cco>/Ski<tm1Cco> PMID:9284043
- Tmco1 (transmembrane and coiled-coil domains 1): Tmco1<em1Smoc>/Tmco1<em1Smoc> PMID:27212239
- Vdr (vitamin D (1,25-dihydroxyvitamin D3) receptor): Vdr<tm1Ska>/Vdr<tm1Ska> PMID:9241280

Phenotype: flat face
the appearance of a flattened surface outline or contour of a normally rounded face of an organism
Identifier: MP:0012175
Synonyms: flattened face
Parent terms: is a abnormal face shape
